Organism: Homo sapiens
Source: ChEA3 tissue library, retina
Content: genes co-expressed with the factor in samples of this tissue

Co-expressed genes (299):
SLFN13, APOBEC3D, ICOSLG, KCNJ16, TMEM40, RHEX, LAT2, OR2AT4, TNFSF15, SLCO2B1, CD40, CASP8, DUXAP9, TNF, RAPGEF3, IFNAR2, MACROD2, PAX9, BMS1P22, CXCL2, BIRC3, TINAGL1, SYT12, RP11-290L7.5, CLDN16,
NUGGC, RP11-758B24.1, AL354822.1, APOBEC3G, CGAS, FGD6, OR2AT2P, TBC1D8, ADAMTS9, DFFA, ULBP1, HIGD1AP6, RNF213, AC016549.1, HMGN2P46, SERPINA6, NFKBID, LINC00328-2P, HNF1B, STAG3L3, TNFAIP2, RP11-428G5.7, ARHGAP8, VWDE, ZNF716,
EFNA1, SKA1, ADGB, KLRC4, TRIM38, FAM133CP, MTCYBP32, CCL20, CHEK2, RAD51B, FAM231D, LIPH, NFKBIA, ASCC1, APOL1, CCNB3P1, COXFA4L3, LRRN4, CXCL1, KLRC2, INAVA, AC007919.19, CCL28, BLACE, TEX13B,
SNX18P3, RP11-390M11.1, POM121L7P, RP5-1049G16.4, SMYD4, HAS3, RP6-191P20.3, AC073551.1, HOXD10, AC013410.1, ARRB1, CRIP1, ME2P1, SPDYE10, CNTNAP3B, AKR1B1, SERBP1P4, RP11-182I10.1, HOXD11, KLRC3, OAS3, RBM17P1, PAPLN, FKBP6, RP11-24B13.2,
RP11-139E19.2, RBM22P3, ITGB3, RP11-391L3.5, ICAM1, NDUFA9P1, ADGRG6, NPM1P50, CH507-9B2.1, RP4-560B9.6, RP13-492C18.2, CD37, IGSF5, RP11-292B8.2, SHH, AADACL2, RBPMSLP, ATP8B3, CLDN4, TRPM4, HCAR1, RPL23AP70, ANKRD20A11P, PDZK1IP1, NBPF3,
IL12RB2, PRICKLE3, RBM17P2, GAPDHP39, ARHGEF5, TNFSF18, CARINH, ZFP64, RP11-709A23.2, RPS4XP10, PLEK2, STK10, ODAD1, OTULIN, SRGAP1, RP11-381O7.3, ATP6V0CP1, KLRC4-KLRK1, TIMD4, WT1, PLAU, SLC48A1, H2AB3, NMNAT1, TINAG,
NF1P11, ZNF621, RP11-467P22.5, HAVCR1, PM20D1, RP1-308E4.1, MALL, AC013410.2, SRGAP2C, SMIM12, AADAC, ESR2, IL22RA1, SLC6A16, UGT2B7, RP4-597J3.1, AL356585.1, AL356585.2, PAX2, TLR2, RP11-613M10.9, IL17C, IRAK2, ABCC3, ZNF587P1,
USP31, FCHSD1, SPDYE15, COA7, FRMD8, SGK2, YBX1P8, NCOA3, SLC5A4, RP13-644M16.5, HTR1DP1, PTPN3, HMGN1P17, GTF2IP13, TP73, AC002075.3, SLC25A37, PRKD1, MRPL42P6, CARS1P2, NOL9, PRSS22, NFU1P2, SATB2, MRPS5,
RP11-164H5.1, DENND3, SEPTIN7P1, ORC2, RP11-812I20.2, HMGB2P1, ETV4, ACTL11P, FERMT1, CCDC198, CLDN1, SH2D3A, RP11-423E7.1, POLR2J2, RBM17P3, HORMAD1, HLA-DPB2, IL1A, EEF1AKMT3, EIF3FP1, SFN, NSUN4, NPR1, TYMP, RP11-252A24.2,
RP11-64D22.5, KCTD9P1, FDX1P1, RP11-429A20.2, NLRP3P1, MYBL2, SUCNR1, HOXC9, MCOLN3, YRDCP1, CCNJP2, RP11-686G8.1, TGFA, PAXIP1, CXorf38, RP11-823P9.3, RP11-161H23.10, ZNF321P, EREG, SFTPA2, ZBTB35, NUTM2HP, RP13-492C18.1, SOD2, RP3-454G6.2,
RAB42, ADAT1, RBMS2P1, RP11-1029M24.4, RP11-231N9.1, COX6B1P3, CH17-472G23.2, RBMS2, TRANK1, PSMB9, RP11-829H16.5, ACP7, CTD-2265D6.2, LAMB3, GRB14, LSM3P5, SLC16A5, LL22NC03-88E1.17, NEU3, AIMP1P2, C3, RP5-1174J21.2, MKNK1, RP11-365D23.4, PRR13P1,
STIL, TTPAL, RP11-129B9.2, LIPC, TFPI, RP11-99A14.1, RP11-8L18.3, UGT8, SPIRE2, C5orf22, SFI1, CNTNAP3, RP11-465B22.3, RP11-277P12.6, ETV6, NFS1, WDR59, APOOP1, TRIM7, RP11-1023L17.2, FGFR4, ESPL1, AC010287.1, CYP2F1

Transcription factor: POU5F1 (POU class 5 homeobox 1)
